fatty acid biosynthetic process (GO:0006633)
Caenorhabditis elegans, WormEnrichr library GO Biological Process AutoRIF

Set type: genes linked to the term through PubMed papers that mention both

Genes (34):
- cytb-5.1 (Cytochrome b5)
- nhr-80 (Nuclear hormone receptor family member nhr-80)
- fat-1 (Omega-3 fatty acid desaturase fat-1)
- daf-2 (Insulin-like receptor subunit beta;Protein kinase domain-containing protein;receptor protein-tyrosine kinase)
- aak-2 (5'-AMP-activated protein kinase catalytic subunit alpha-2)
- nhr-68 (NR LBD domain-containing protein;Nuclear hormone receptor family member nhr-68)
- daf-7 (Dauer larva development regulatory growth factor daf-7)
- hlh-30 (Helix-loop-helix protein 30)
- rsks-1 (Ribosomal protein S6 kinase beta)
- wht-6 (ABC transporter domain-containing protein)
- pro-2 (Nucleolar complex protein 2 homolog)
- nhr-49 (NR LBD domain-containing protein;Nuclear hormone receptor family member nhr-49)
- akt-1 (Serine/threonine-protein kinase akt-1)
- fat-4 (Delta(5) fatty acid desaturase fat-4)
- daf-16 (Forkhead box protein O)
- fat-6 (Delta(9)-fatty-acid desaturase fat-6)
- cytb-5.2 (Cytochrome b5 heme-binding domain-containing protein)
- pha-4 (Defective pharyngeal development protein 4)
- fath-1 (Fatty acid 2-hydroxylase)
- Y87G2A.2 (Acyl-coenzyme A thioesterase 8)
- fat-7 (Delta(9)-fatty-acid desaturase fat-7)
- sgk-1 (Serine/threonine-protein kinase sgk-1)
- nhr-10 (Nuclear hormone receptor family member nhr-10)
- skn-1 (BZIP domain-containing protein;Protein skinhead-1)
- mdt-15 (Mediator of RNA polymerase II transcription subunit 15)
- fasn-1 (Fatty acid synthase)
- idhg-1 (Isocitrate dehydrogenase)
- act-2 (Actin-2)
- mdt-28 (Coiled-coil domain-containing protein mdt-28)
- sir-2.1 (NAD-dependent protein deacetylase sir-2.1)
- fat-5 (Delta(9)-fatty-acid desaturase fat-5)
- pod-2 (acetyl-CoA carboxylase;biotin carboxylase)
- tub-1 (Tubby protein homolog 1)
- daf-22 (Non-specific lipid-transfer protein-like 2)
